regulation of action potential firing rate
Macaca mulatta, Gene Ontology annotations

Any process that regulates the frequency of action potentials in a spike train.

Identifier: GO:0099605
Parent terms: is a regulation of action potential
Aspect: biological process
Evidence codes: IEA electronic annotation

Genes annotated directly (2):
- KCNK3 (potassium two pore domain channel subfamily K member 3): involved in, IEA
- KCNK9 (potassium two pore domain channel subfamily K member 9): involved in, IEA
